Organism: Homo sapiens
Source: Harmonizome dataset GO Biological Process Annotations 2023
Set type: biological process
Association: gene-biological process associations from curated gene annotations
Measurement: association by literature curation

Genes (1):
- CHRNB2 (cholinergic receptor nicotinic beta 2 subunit)

Gene set: vestibulocochlear nerve development
The process whose specific outcome is the progression of the vestibulocochlear nerve over time, from its formation to the mature structure. This sensory nerve innervates the membranous labyrinth of the inner ear. The vestibular branch innervates the vestibular apparatus that senses head position changes relative to gravity. The auditory branch innervates the cochlear duct, which is connected to the three bony ossicles which transduce sound waves into fluid movement in the cochlea. (Gene Ontology, GO_0021562)
Link: http://amigo.geneontology.org/amigo/term/GO_0021562
